UDP phosphatase activity
Aspergillus nidulans FGSC A4, Gene Ontology annotations

Catalysis of the reaction: UDP + H2O = UMP + phosphate.

Identifier: GO:0045134
Synonyms: UDP phosphohydrolase activity; uridine-diphosphatase activity
Parent terms: is a nucleoside diphosphate phosphatase activity
Aspect: molecular function
Evidence codes: IBA biological aspect of ancestor

Genes annotated directly (2):
- ANIA_00210 (apyrase): enables, IBA
- ANIA_01082 (guanosine diphosphatase): enables, IBA
